Gene set: arteriosclerosis
Species: Homo sapiens
Database: Harmonizome dataset DISEASES Text-mining Gene-Disease Association Evidence Scores
Description: An artery disease that is characterized by a thickening and hardening of arterial walls in the arteries. (Human Disease Ontology, DOID_2349)
Set type: disease
Association: gene-disease associations from automated text-mining of biomedical literature
Measurement: association by text-mining

Genes (1281):
APOE, APOB, CRP, LDLR, LPA, VCAM1, APOA1, SCARB1, ABCA1, ICAM1, CCL2, CETP, COG2, INS, PON1, NOS3, OLR1, SELE, SCARB2, CD36, LPL, ACE, IL6, TNF, ABCG1,
PPARG, VWF, SELP, PPARA, LCAT, PLG, SERPINE1, ALB, DECR1, MMP9, F3, SOD2, CD40LG, LEP, APOA2, TLR4, PLA2G7, HSPD1, RETN, APOC3, HMGCR, PLTP, EDN1, IL1B, PLAT,
PLA2G1B, THBD, MMP2, AKT1, MPO, CD40, FABP4, LIPG, GPX1, CCR2, CAT, KNG1, CD68, AGER, GPX4, CYP7A1, GPX5, TGFB1, SERPINC1, MTHFR, ATP1A1, PCSK9, PDGFB, HMOX1, ABCG5,
JUN, CYBA, PON2, SPP1, TLR2, F7, NR1H3, CXCL8, TNFRSF11B, FN1, ITGA2B, MTTP, CST3, PON3, CX3CR1, IGF1, NOX1, MMP1, PTGS2, NOTCH3, SOAT1, NAMPT, ABCG8, AHSG, BGN,
NOTCH4, NOX4, CD4, UTS2, FGF2, ALOX5, IL10, SREBF2, MBTPS1, ESAM, APOH, PPBP, NFKBIA, MMP3, CEL, PF4, SREBF1, MAPK3, GJA4, CADM1, AGTR1, IL18, BCHE, PLA2G10, TFPI,
RAC3, RAC1, KLF2, KL, CTSS, AGT, CAV1, LOX, F2, TIMP1, SIRT1, EDNRA, CCR5, CMA1, ITGAM, PLA2G2A, HCAR2, REN, NPC1L1, VEGFA, MYOCD, SAA1, F8, APOM, NR1H4,
AAAS, TAGLN, CXCL16, ESR1, EGR1, PGF, LIPC, CYP27A1, F2R, VCAN, PCDH8, SCD, HP, CX3CL1, GOT2, MGAM, CD79A, ELANE, HPR, MAPK8, PTGIR, ADAMTS2, CASP3, ANXA5, HBA2,
FTH1, FDFT1, MGP, PLGLB1, PLAU, CBS, NOS2, MIF, FTL, CDH5, SEBOX, FOS, HBA1, CSN1S1, IL1A, SELPLG, SRC, MMP12, HBEGF, GHRL, PDGFA, APOA5, PTH, APOA4, ACHE,
FGF1, ALOX5AP, NPR1, CXCL12, PCNA, SOD3, GGT1, HSPA4, SCARF1, SERPIND1, ALOX15, DUOX1, HMGB1, GUCY2C, PPARD, CCN2, SOAT2, ANGPTL3, USF1, TIMP2, KDR, DUOX2, LIPE, TNNT2, MAPK14,
SELL, SHBG, F5, BAX, AOC3, SERPINA12, ADIPOR1, CCL13, CCL5, DCN, MYD88, CD34, ECE1, TSPO, MMP14, APOC1, FOXP3, SMUG1, TF, LTB4R, RARRES2, PCLAF, NLRP3, TP53, ALPL,
NOX5, EPHX2, ALPG, ALPP, CARD17P, STAT3, NAT10, AOC2, PROS1, TBXAS1, ANGPTL4, MAP9, ITGB3, MYDGF, ADIPOR2, CD163, SDC2, VLDLR, GSR, MSR1, FGF23, PPIA, TXN, BGLAP, SULT2A1,
INSR, PTGS1, ESR2, PAPPA, THBS1, GLB1, NCEH1, CCL3, TNFSF4, PROM1, PDGFRB, RBP4, CD44, MAPK7, NPY, CPN1, IRS1, HMGA2, CP, ITGA4, NFE2L2, KCNJ13, APOC2, DNAH8, IL17A,
SERPINF2, NPPC, LCN2, PLIN2, ITGA2, S100A12, HABP2, FASN, TXNL4B, ARL6IP5, JAK2, SRF, GAS6, CXCR2, TGM4, FLT1, IL4, CXCL10, PTGDS, LEPR, LMNA, BMP2, TNFRSF1A, ACE2, DPP4,
TIMP3, GJA1, IL1RN, C5AR1, S100A8, SGMS2, CCND1, GSTA4, ACAT1, UBAP1, CREB1, UTS2R, SMAD2, ADM, CHD1L, PTAFR, TAC1, S100A9, SCAP, AHR, KLF4, DDAH2, STAT1, GOLPH3, GOT1,
GSTA1, MMP13, SP1, MIXL1, CDK2, PDGFD, GSTA3, GSTA2, CSF2, CDC42, PPP1R12A, COG1, ITLN1, SORL1, UCP2, PDGFC, WRN, DLGAP4, IRF1, PDE5A, ADAMTS7, VCL, HIF1A, ALOX12, CD86,
RELA, SERPINB1, RAC2, HAS2, MYH11, C3, CH25H, CALM1, CTSB, PTGIS, CTSK, LTA4H, ATR, PLA2G2D, ITGAL, CALM3, CALM2, PDZK1, AKR1B1, NR3C2, CDKN1A, UCP1, GET4, F11R, CCR1,
MCAM, POU2F3, CNR1, PPIG, CA6, APOBR, DNTT, LDLRAP1, APLNR, RUNX2, ROCK2, SORT1, B3GALT4, PRRC2A, LY96, MYLK, PNPLA2, HDC, CPT1A, ADAM15, MTOR, PDE4D, PLIN1, IRAK1, HMGA1,
CES1, GCH1, COX5A, NR3C1, MMP7, ADAM17, GPIHBP1, ACTG1, CROT, MMP8, FABP3, LTA, CYP1A1, NPPA, ACTB, ANGPT1, BCL2L1, SOCS3, CYP8B1, PTGES, SAR1A, PARP1, DDR1, RAP2B, ADIPOQ,
COL14A1, LBP, GPANK1, RAB1B, AMH, ECE2, CLU, APOF, CHIT1, NR1I2, NINJ2, GPBAR1, SMPD1, CPB2, CXCR3, ARF3, P2RY2, SMAD3, MIR145, BSG, NR4A1, SCAI, NFAT5, CNR2, GNB3,
DDIT3, PXN, HAMP, PROCR, CD1D, FPR2, GPX3, ROCK1, LGALS3, CD83, TRIB3, CCR7, IDO1, IGFBP3, NPPB, TRPC1, NR0B2, GGT2P, AEBP1, ALOX15B, SLC10A2, S1PR2, MERTK, PSMC6, CXCR6,
EDA, NPR3, AIF1, CHAT, HADHB, ACACA, FOXO1, SPARC, DLL1, CASP9, CXCL1, S1PR3, FURIN, CD63, SAA2, ELN, SMTN, IL20RA, CD59, PSMA7, MPV17, DDAH1, ANGPT2, GAPDH, OSBP,
NGF, WAPL, KLF10, MAZ, DNM1, ROCK1P1, SERP1, VEGFB, PNLIP, CD69, PEMT, IL2, TNNI3, ABCG4, CDH13, HAS3, RAPGEF2, PIK3CG, KCNN4, ITGB2, CTH, KLF5, FASLG, MMP25, ADGRE1,
PIK3C2A, ATF4, GHSR, ELP1, LIPA, GCG, CCL21, REL, ACP3, SAMD8, ARG1, BMP4, SYK, TTPA, EIF2AK3, CTSG, FGB, CDKN2B, CDKN1B, COL18A1, APCS, TNFSF10, IL33, TGM2, CCL4,
FTO, IL1R1, OSM, BDNF, TLR3, TFPI2, XBP1, VDR, MIR21, CALD1, CLPS, TCF7L2, NR4A3, MON2, DGAT1, MYH15, PRKG1, GJA5, NAA50, ALDH8A1, USP48, TBXA2R, HPSE, RFC2, TIE1,
MAPT, MAPK9, ACSL1, AXL, TLR1, GLRX, MME, CASR, HPX, IRS2, ARHGEF12, INSIG1, GSTM1, FGF21, IGF1R, CD80, SELENBP1, CDK4, HAS1, CYSLTR2, GUSB, TRAF6, FABP2, ETV3, SGMS1,
DDR2, NPC1, TNFRSF1B, FGD1, MAEA, CES3, SLC2A9, ZHX2, MB, CHI3L1, GP6, TGFBR1, NR1H2, G6PD, STAB1, AGBL1, S1PR1, GSTO1, PHLDB2, ADAM10, IL20RB, POMC, INSIG2, MPST, GSTT4,
MIR146A, GSTT1, CYBB, NPS, PLIN5, ID3, CNMD, CTSL, CABIN1, TRPV1, PHACTR1, AGXT2, TOR2A, ABCA2, CAMP, GDF15, F12, ARHGAP42, NOTCH1, MRC1, SELENOS, SST, ADAMTS3, IRF3, SMPD2,
APP, MAP3K5, GP1BA, FBXL20, CCL19, LRP2, TNFSF11, PLIN3, PTPN11, STAT6, CDKN2A, CXCL9, PLCG1, MFGE8, TNC, UBR5, ERN1, MARS1, PLPP3, ADCY2, CASP8, KAT5, TRPC3, ANGPTL2, VASP,
PLIN4, MEF2A, TIMP4, LYVE1, CTSC, IL12B, THBS4, APOL1, MMD, CCL23, TTR, ANG, ILK, LRP1B, ANXA7, PPARGC1A, MECOM, CHRNA4, CCL7, LARGE1, SQLE, CYP2J2, PRDX5, CSK, HPGDS,
SIRT2, MDH2, BRAP, EGFR, ADD1, PCYOX1, FAT1, HDAC3, EDEM2, SDC4, CCL11, RPS6KB1, CSF1R, TNFRSF12A, MIR221, IRAG1, HLA-B, HSD11B1, HSF1, MSX2, CDKN2A-AS1, SAMD1, CYP11B2, FGFR1, PRDX6,
CTSV, MDH1, NOXA1, GLP1R, TGFBR2, KRTAP1-1, KRTAP1-3, INPPL1, TNFSF14, TRPC5, DUSP1, HSP90AA1, BMP2K, ENPP2, PCSK7, CTSA, LRP6, HDAC9, PRF1, WDR1, LYZ, CD276, FBL, IKBKB, PTGDR,
MSN, MYEF2, ATM, ELAVL1, ATIC, C5AR2, ADAMTS4, RAG2, KCNK1, OSBPL9, MEOX2, AS3MT, LRP8, CISH, SEC61A2, KLHDC3, FEM1A, BEND7, ADCY8, PLA2G4A, OR10K1, TMEM170A, NEUROD4, PEX19, CEACAM8,
SEC61B, PTK2B, DNM2, SLC9A1, NR5A2, GZMB, TXNIP, MTR, ATF6, OSBPL8, LMF1, MAF, PSEN1, NFE2, KIF6, NTN1, HSPA1B, OPRK1, BCL2, TIPE2, ATOH1, TPM1, SLC17A3, SF1, NEK3,
CA8, S100B, MEFV, RXRA, CRIP2, IRX2-DT, CARTPT, PATE1, IL2RA, CNN1, AWAT1, ATG13, CR1, TGM5, B2M, ADRB3, F9, ADRB2, KEAP1, MAPK1, FST, MLX, TAP1, LPXN, NOS1AP,
CCL8, FABP6, CXCL2, MAP2K3, CCN1, H3C13, H3C14, H3C15, SDC1, GPR135, MPP2, KALRN, RNGTT, VKORC1, VEGFC, LSR, ADM2, PDGFRA, CTSD, TMEM18, F10, FBLL1, NFKBIB, DGAT2, ESM1,
CAPN10, FCGR2A, PDE3A, AVP, FDPS, CREG1, OR6B2, TLR9, TXNL1, SP3, RHOB, AHCY, SPHK1, COLQ, LDB2, SP7, ZKSCAN1, G6PC1, IGFBP1, PRDX1, HDAC5, SPTLC2, EZR, SPINK5, HPSE2,
HLA-C, TNFSF9, ADAMTS1, FRMD5, TNFSF12, PF4V1, PLA2G6, KCNMA1, CYP2C9, PDE1C, KLF3, RYR3, CRYZ, EDNRB, IDE, LIAS, MPIG6B, ARAP3, CXCR1, GCLC, PCSK6, PPA2, GSTM2, CEBPB, C1orf105,
UBE2Z, PPT1, TLR6, EDN3, CSRP2, GJC1, ATF3, MIR222, WNT5A, IL31RA, BANF2, IVD, PCF11, CAST, ABO, AR, NOX3, KCNAB2, MRS2, VARS1, PTPN12, UTS2B, SNF8, TGS1, STAB2,
ZNF263, SLC43A3, CSN3, PCSK5, FADS2, CDH2, OR10A4, GCLM, LTF, CTRL, GCHFR, PTPRD, GPR180, LYN, GPR68, ABCC6, DNMT1, HSPA1A, LRPAP1, OCLN, HRG, CFD, IL1R2, PAK1, CHST13,
ZC3H12C, KCTD20, ACADS, CRH, GPBP1, RDX, IGHV3-30, PDE1A, TNFRSF4, BEST3, TMEM258, KLF15, TPST2, TNFRSF14, NT5E, ZNF23, MAP2, HNF1A, CYP27C1, SMPDL3A, ENPP1, TRIB1, ANXA2, PIAS1, BRINP3,
TMBIM1, MYLIP, DLL4, LDB3, CAP1, HNRNPAB, PTPN1, MIR27B, FBXO38, CKLF, CHAC1, GLO1, GPER1, CCN4, SLC17A4, CEBPD, GCAT, GPR37L1, HNF4A, RGS2, NDUFS4, PRP4K, FABP5, NFATC1, CYP2A13,
PALLD, FYN, NPC2, RTN3, CAMKK2, AGTR2, ACOX1, CD47, BHMT, SLC6A7, CD14, TLK1, CLP1, MMP10, IL19, GPR132, IL22RA1, BHLHE22, ZNF202, MAP1LC3B2, RNF149, CPTP, LYPLA2, CHKA, ACSM2B,
CD55, CD209, CIB1, SLC2A1, FGF19, AAMP, APOBEC1, HDLBP, OGT, PRKD1, CMTM7, IL6ST, CAMK2G, FGFR4, PIGC, MIR217, TNFAIP3, TPST1, CYP2A6, TNKS, GET1, ARHGAP31, CDC123, ACRBP, LSS,
CAMK1D, TOE1, TCHP, DCX, CCDC34, LDB1, LRRC38, CYP4A11, CELA2A, AAK1, ZFHX3, HES2, TBPL1, TSPAN8, TRIM65, JAG1, ZNF197, GIP, ARRB2, TBK1, AFG2A, DCLRE1C, JAZF1, KIR2DS4, SLC36A1,
SLC15A1, TXNDC9, ZFYVE9, ZC3H12D, SYP, GRK5, LATS2, B4GALNT2, MBP, MAN2C1, CR2, RND1, TREX1, PSEN2, NEFH, CLASP2, PTPRC, MAOB, CHRM1, FCF1, HGFAC, ANOS1, A2M, PRAMEF6, RPS3A,
ZFP36, P2RY13, GPR171, NDN, MAP4K5, PDE9A, IRF6, TCTN1, APOL6, LGR5, MED8, LGALS4, ATG5, SNTB2, BACE1, ZAP70, RPGRIP1L, LHFPL5, SPG7, ARHGEF7, CMKLR1, PCMT1, ASPSCR1, GPR17, POFUT1,
ANGPT4, MBD1, NT5C1A, ACRV1, OR10T2, MIR210, BLVRA, KCNA6, GAP43, ENO2, NRGN, PASK, TCF12, CFAP74, CALCR, HSPG2, USP9X, PFKM, TBX3, IL32, GUCA2A, ATG12, AP1M2, RETREG1, CREM,
GIPR, SLC17A7, XRCC6, TNFRSF19, COL4A1, DYNC1I2, RUNX3, SLC9A3, TAF1, FBXO44, SEPTIN2, AP2M1, RSPO1, PPCS, SLC18A3, APOBEC3G, ITM2B, KLK6, NEFM, NPEPPS, CDR2, HCN1, DR1, FYB1, MET,
HTR1A, BAK1, CA4, PTK7, BRAF, CTPS1, CYP46A1, YWHAG, CYP2D7, MRI1, SLC6A6, PEX14, CYP2D6, GRIN1, OR4F29, BBC3, PHF1, RNPEP, DBH, RPIA, CCR6, UBE2K, RBPJ, MAP4, GFAP,
FES, KLK15, IMPA1, STK39, PENK, CHGA, NME1, MANF, MARK3, KCNJ11, COL2A1, C4A, TBX1, PPAN, MT3, EMP1, PYGB, IFT122, CSMD1, PYGL, TREM1, HCN2, MLYCD, SAMD11, WIPF2,
BLMH, CASK, ANXA6, C1QB, POLI, SOX9, TRIM47, CA1, PSMB4, PYGM, CYP2C19, DMRTA1, ADSS2, ARRB1, CCKAR, HES4, IARS1, NONO, LMAN1, COL3A1, FEV, COMT, GP9, EIF4E, BCS1L,
UROD, SIRT6, RGS6, PPARGC1B, LTC4S, CTF1
